microRNA set: ACSL1
Species: Homo sapiens
Database: miEAA, miRTarBase mature

microRNAs (10):
hsa-miR-154-5p, hsa-let-7b-5p, hsa-miR-205-5p, hsa-miR-34a-5p, hsa-miR-93-3p, hsa-miR-142-3p, hsa-miR-374a-5p, hsa-miR-335-5p, hsa-miR-191-5p, hsa-miR-192-5p
